Organism: Homo sapiens
Source: Probes & Drugs

Targets (10):
- ALDH1A1 (aldehyde dehydrogenase 1 family member A1): biochemical pActivity 4.7
- AMPC: biochemical pActivity 5.5
- FTL (ferritin light chain): biochemical pActivity 5.25
- LMNA (lamin A/C): biochemical pActivity 4.5
- MAPT (microtubule associated protein tau): biochemical pActivity 4.9
- NPSR1 (neuropeptide S receptor 1): biochemical pActivity 5.0
- POLB (DNA polymerase beta): biochemical pActivity 4.65
- RORC (RAR related orphan receptor C): biochemical pActivity 4.95
- TDP1 (tyrosyl-DNA phosphodiesterase 1): biochemical pActivity 4.1
- TP53 (tumor protein p53): biochemical pActivity 5.0

Compound: WAY-330446
